# purine ribonucleotide biosynthetic process

Organism: Pseudomonas aeruginosa PAO1
Source: Gene Ontology annotations
Aspect: biological process
Evidence codes: IEA electronic annotation

The chemical reactions and pathways resulting in the formation of a purine ribonucleotide, a compound consisting of ribonucleoside (a purine base linked to a ribose sugar) esterified with a phosphate group at either the 3' or 5'-hydroxyl group of the sugar.

Genes annotated directly: involved in, IEA (5):
- PA3517 (adenylosuccinate lyase)
- purB (adenylosuccinate lyase)
- purN (phosphoribosylglycinamide formyltransferase)
- purT (phosphoribosylglycinamide formyltransferase)
- purU1 (formyltetrahydrofolate deformylase)

Further genes annotated to more specific terms (39):
adk amn apt atpA atpB atpC atpD atpE atpF atpG atpH cyaA cyaB fliI gmk guaA guaB ndk PA0141 PA1211 PA1345 PA1697 PA1944 PA2428 PA3516
PA4645 PA5298 purA purC purD purE purF purH purK purL purM purU2 pvdF spoT

Identifier: GO:0009152
Synonyms: purine ribonucleotide anabolism; purine ribonucleotide biosynthesis; purine ribonucleotide formation; purine ribonucleotide synthesis
Parent terms: is a purine nucleotide biosynthetic process; is a purine ribonucleotide metabolic process; is a ribonucleotide biosynthetic process
Child terms with annotated genes: AMP biosynthetic process (7); cAMP biosynthetic process (3); GMP biosynthetic process (3); GTP biosynthetic process (4); IMP biosynthetic process (18); ATP biosynthetic process (10); guanosine tetraphosphate biosynthetic process (1); GDP biosynthetic process (1); XMP biosynthetic process (1); purine ribonucleotide salvage (5)
